galanin receptor activity
Danio rerio, Gene Ontology annotations

Combining with galanin to initiate a change in cell activity.

Identifier: GO:0004966
Parent terms: is a neuropeptide receptor activity
Aspect: molecular function
Evidence codes: IBA biological aspect of ancestor; IDA direct assay; IEA electronic annotation; ISS sequence or structural similarity

Genes annotated directly (5):
- gal (galanin and GMAP prepropeptide): enables, ISS
- galr1a (galanin receptor 1a): enables, IDA PMID:24517231; IEA; IBA
- galr1b (galanin receptor 1b): enables, IDA PMID:24517231; IBA; IEA
- galr2a (galanin receptor 2a): enables, IDA PMID:24517231; IBA; IEA
- galr2b (galanin receptor 2b): enables, IDA PMID:24517231; IEA
